Organism: Homo sapiens
Source: ChEA3 tissue library, skin
Content: genes co-expressed with the factor in samples of this tissue

Co-expressed genes (300):
CREBBP, NCOA6, PUM1, UBE4B, SIN3A, SCAF4, EP300, RBM25, PRDM2, BCOR, CDK12, HNRNPUL1, SMC1A, SRRM2, NCBP3, RFX7, KDM2A, RP5-901A4.4, SMG7, SPEN, RP11-383F6.1, PRRC2C, AF186192.5, SMARCA2, TARDBP,
SETBP1, WNK1, RP11-116K4.1, MRTFB, EIF4E3, MDC1, CTCF, FAM184A, RAB42P1, TAF1, RP5-878I13.2, DDI2, SIPA1L3, FIGNL1, SRRM1, NCOA2, FITM1, YLPM1, FOXN3, DLG5, DDX17, TAF4, AUTS2, KDM2B, ASXL2,
HIPK1, KMT2E, GPATCH8, BPTF, UBP1, ENPP7P11, TFDP2, TET3, ROBO1, LARP1, BRWD3, EFCAB14, RP11-452N17.1, VANGL2, GATAD2B, FGFR2, MTRNR2L12, NEMP1, MTRNR2L8, MTMR1, DIDO1, OSBPL11, AFF1, NUP153, ATXN7,
SIK3, GRIP1, ZMIZ1, LSM14A, SH3D19, REEP1, BCL11B, ANKRD17, ZNF711, HNRNPA3, RPRD2, RNF38, SRCAP, KAT6A, NCAM1, MED14, SRSF2, KDM3B, CCDC6, EIF4G3, OTUD7A, KMT2D, SPIN4, SMARCC1, TCF20,
ARPIN, MTRNR2L1, GSK3B, RBM26, SFPQ, ATF7IP, GGA2, UVSSA, ARHGAP35, STAU1, PHF8, GLI3, PHF10, BAZ2A, MBTD1, PUM2, SATB1, PNN, MAP4K5, BACH2, ZBTB18, HOOK3, NPNT, MTRNR2L6, SPIN1,
AC010132.11, SAP130, KMT2A, GTF2I, RP13-210D15.8, YY1, PER3, ZC3H11A, DEK, HNRNPD, ATAD2B, ZNF592, MYB, ATP11A, ARHGEF26, EIF4EBP2, BCL11A, RFX3, BTBD7, RABL2A, MAML1, SERTAD4, HUWE1, ARID1B, RNPC3,
PCDHGB3, HP1BP3, PATL1, CSRNP3, NCOA3, ABI3BP, ZBTB33, BICRAL, PRP4K, SON, HUNK, TCERG1, POLE, PCGF3, TTLL5, YTHDC1, HDAC4, AXIN2, HNRNPR, GRHL2, PCDHB10, RTN1, CLASP1, HECTD4, TAB3,
LDLRAD3, HIVEP3, PANK1, PCDHB14, MTCL2, PCYT1A, MED13, PPIG, CNOT6, SMARCA5, PREPL, CD1E, H3-3A, TRIM33, KIF13A, ZBTB39, CHSY1, HEY2, FBXO9, POGZ, NSD3, BHLHE41, YTHDF1, NFIB, AHSA2P,
PRKCB, PIK3C2B, ZNF781, FOXRED2, YTHDC2, GTF2A1L, ARFGEF1, RP11-169L17.5, RBM33, AC079753.5, CREB5, HNRNPA0, CCDC117, NEO1, GCH1, KIF1B, EIF3A, SERBP1, GLCCI1, PPM1L, RALGAPB, HECA, HLF, REST, ZKSCAN8,
TNRC6A, MTRNR2L10, HNRNPH3, USP7, EGR3, LRIG2, PPP4R3A, NCOR1, ARID1A, NOTCH2, CA13, ANKDD1B, IDS, CTDSPL2, UBN2, YTHDF2, RP11-576C2.1, VNN1, MTATP6P26, CASC3, TET2, PPM1B, DLG2, L3MBTL4, DYNC1LI2,
GJA1, RP11-89K10.2, POM121C, PHF21A, KALRN, WBP11, SSH2, KLHL3, TIAM1, PPP3CB, RERE, CCNT1, SLC2A3P1, AL928654.7, XK, CLEC5A, DVL3, LGR5, ZNF273, SNAP91, ZNF236, RABGAP1L, MECP2, SERTAD2, CILK1,
RP11-10L12.2, RREB1, SPRY1, KHDRBS1, CLEC2A, NIPBL, PKP4, PELI2, SLITRK2, MAX, CLCN3, NFATC3, BCL6, PUS7, CHRFAM7A, NAP1L2, TMEM131, LRP4, PTCH1, SMC2, CD1A, TANC1, MKRN1, RPL41P2, PRRC2A

Transcription factor: ZNF318 (zinc finger protein 318)
